Childhood Renal Cell Carcinoma
Homo sapiens, DisGeNET, all sources

UMLS: C1333001
Class: Neoplastic Process

Score 0.1 to 0.3 (1):
- FH (fumarate hydratase)

Score below 0.1, mostly text-mined (106):
- TP53 (tumor protein p53)
- IL2 (interleukin 2)
- IL6 (interleukin 6)
- TFE3 (transcription factor binding to IGHM enhancer 3)
- VHL (von Hippel-Lindau tumor suppressor)
- CLU (clusterin)
- CYP1B1 (cytochrome P450 family 1 subfamily B member 1)
- FHIT (fragile histidine triad diadenosine triphosphatase)
- MTOR (mechanistic target of rapamycin kinase)
- IL4 (interleukin 4)
- IL16 (interleukin 16)
- LGALS3 (galectin 3)
- SDHB (succinate dehydrogenase complex iron sulfur subunit B)
- TGFB1 (transforming growth factor beta 1)
- VEGFA (vascular endothelial growth factor A)
- SMUG1 (single-strand-selective monofunctional uracil-DNA glycosylase 1)
- CD274 (CD274 molecule)
- MIR429 (microRNA 429)
- ACR (acrosin)
- ACTB (actin beta)
- ACYP2 (acylphosphatase 2)
- PLIN2 (perilipin 2)
- ADORA2A (adenosine A2a receptor)
- AKT1 (AKT serine/threonine kinase 1)
- ALB (albumin)
- AR (androgen receptor)
- AXL (AXL receptor tyrosine kinase)
- CCND1 (cyclin D1)
- CASP1 (caspase 1)
- CCND2 (cyclin D2)
- CD40LG (CD40 ligand)
- CD44 (CD44 molecule (IN blood group))
- CDC42 (cell division cycle 42)
- CDKN2A (cyclin dependent kinase inhibitor 2A)
- COMT (catechol-O-methyltransferase)
- VCAN (versican)
- CTLA4 (cytotoxic T-lymphocyte associated protein 4)
- CTNNB1 (catenin beta 1)
- CYP1A1 (cytochrome P450 family 1 subfamily A member 1)
- SARDH (sarcosine dehydrogenase)
- E2F1 (E2F transcription factor 1)
- FLT1 (fms related receptor tyrosine kinase 1)
- FN1 (fibronectin 1)
- GABPA (GA binding protein transcription factor subunit alpha)
- GSTM1 (glutathione S-transferase mu 1)
- GSTT1 (glutathione S-transferase theta 1)
- IGFBP3 (insulin like growth factor binding protein 3)
- IL7 (interleukin 7)
- IL13 (interleukin 13)
- IL15 (interleukin 15)
- JUN (Jun proto-oncogene, AP-1 transcription factor subunit)
- KRAS (KRas proto-oncogene, GTPase)
- MDM2 (MDM2 proto-oncogene)
- MMP2 (matrix metallopeptidase 2)
- MMP9 (matrix metallopeptidase 9)
- NFE2L2 (NFE2 like bZIP transcription factor 2)
- NT5E (5'-nucleotidase ecto)
- PDCD1 (programmed cell death 1)
- PDGFRB (platelet derived growth factor receptor beta)
- PON1 (paraoxonase 1)
- PTEN (phosphatase and tensin homolog)
- REN (renin)
- SEA (S13 erythroblastosis (avian) oncogene homolog)
- SFRP1 (secreted frizzled related protein 1)
- SLC3A2 (solute carrier family 3 member 2)
- SORD (sorbitol dehydrogenase)
- ZEB1 (zinc finger E-box binding homeobox 1)
- TIMP2 (TIMP metallopeptidase inhibitor 2)
- TNF (tumor necrosis factor)
- TSC1 (TSC complex subunit 1)
- TSC2 (TSC complex subunit 2)
- VDR (vitamin D receptor)
- BAP1 (BRCA1 associated deubiquitinase 1)
- ADAM9 (ADAM metallopeptidase domain 9)
- TNFRSF6B (TNF receptor superfamily member 6b)
- ABCG2 (ATP binding cassette subfamily G member 2 (JR blood group))
- SCAMP1 (secretory carrier membrane protein 1)
- RBX1 (ring-box 1)
- SDS (serine dehydratase)
- RASSF1 (Ras association domain family member 1)
- CORO1C (coronin 1C)
- PDCD4 (programmed cell death 4)
- BHD
- FBXW7 (F-box and WD repeat domain containing 7)
- RETN (resistin)
- CXCL16 (C-X-C motif chemokine ligand 16)
- ASPSCR1 (ASPSCR1 tether for SLC2A4, UBX domain containing)
- FSD1 (fibronectin type III and SPRY domain containing 1)
- SCUBE1 (signal peptide, CUB domain and EGF like domain containing 1)
- PDCD1LG2 (programmed cell death 1 ligand 2)
- FSD1L (fibronectin type III and SPRY domain containing 1 like)
- NLRP3 (NLR family pyrin domain containing 3)
- GATA5 (GATA binding protein 5)
- AMOT (angiomotin)
- FNDC5 (fibronectin type III domain containing 5)
- LINC01193 (long independently transcribed non-coding RNA 1193)
- MIR183 (microRNA 183)
- MIR21 (microRNA 21)
- MIR210 (microRNA 210)
- MIR221 (microRNA 221)
- MIR223 (microRNA 223)
- MIR27A (microRNA 27a)
- MIR34B (microRNA 34b)
- MIR411 (microRNA 411)
- ZFPM2-AS1 (ZFPM2 antisense RNA 1)
- LINC02605 (long independently transcribed non-coding RNA 2605)
